GO term: CoA-transferase activity
Species: Candida albicans SC5314
Database: Gene Ontology annotations
Description: Catalysis of the transfer of a coenzyme A (CoA) group from one compound (donor) to another (acceptor).
Identifier: GO:0008410
Parent terms: is a transferase activity, transferring sulphur-containing groups
Child terms with annotated genes: succinyl-CoA:3-oxo-acid CoA-transferase activity (1); acetate CoA-transferase activity (1)
Aspect: molecular function
Evidence codes: IEA electronic annotation

Genes annotated directly (2):
- ACH1 (acetyl-CoA hydrolase): enables, IEA
- CAALFM_C207240CA (uncharacterized protein): enables, IEA
